# P11.aa

Organism: Caenorhabditis elegans
Source: WormBase anatomy annotations

post-embryonic cell of pedigree P11.aa

Genes expressed here (2):
- pag-3 (Zinc finger protein GFI1 homolog pag-3): WBPaper00005229
- mab-5 (Homeobox protein mab-5): WBPaper00001798

Identifier: WBbt:0007225
Parent terms: is a post-embryonic cell
